Gene list: Tense/highly strung 1990
Species: Homo sapiens
Database: Enrichr library UK Biobank GWAS v1
Set type: genes mapped to variants associated with a trait
Resource: https://www.ukbiobank.ac.uk/tag/gwas/

Genes (31):
- CDH11 (cadherin 11)
- CMTR2 (cap methyltransferase 2)
- OLFM4 (olfactomedin 4)
- LHX8 (LIM homeobox 8)
- BAIAP2 (BAR/IMD domain containing adaptor protein 2)
- CENPK (centromere protein K)
- DCC (DCC netrin 1 receptor)
- TENM3 (teneurin transmembrane protein 3)
- CADM2 (cell adhesion molecule 2)
- ZNF668 (zinc finger protein 668)
- NT5C2 (5'-nucleotidase, cytosolic II)
- ZC3H7B (zinc finger CCCH-type containing 7B)
- NCAM1 (neural cell adhesion molecule 1)
- TDRD15 (tudor domain containing 15)
- TSNARE1 (t-SNARE domain containing 1)
- FOXP2 (forkhead box P2)
- TACR3 (tachykinin receptor 3)
- HYAL1 (hyaluronidase 1)
- PSMD14 (proteasome 26S subunit, non-ATPase 14)
- RERE (arginine-glutamic acid dipeptide repeats)
- CTC1 (CST telomere replication complex component 1)
- DTD1 (D-aminoacyl-tRNA deacylase 1)
- C2 (complement C2)
- MSRA (methionine sulfoxide reductase A)
- NR4A2 (nuclear receptor subfamily 4 group A member 2)
- BLK (BLK proto-oncogene, Src family tyrosine kinase)
- FANCL (FA complementation group L)
- RABGAP1L (RAB GTPase activating protein 1 like)
- ERI1 (exoribonuclease 1)
- XKR6 (XK related 6)
- PHF2 (PHD finger protein 2)
